male genitalia development (GO:0030539)
Caenorhabditis elegans, WormEnrichr library GO Biological Process AutoRIF

Set type: genes linked to the term through PubMed papers that mention both

Genes (16):
- fln-1 (Calponin-homology (CH) domain-containing protein;FiLamiN (actin binding protein) homolog)
- mex-3 (Growth-regulating factor;K Homology domain-containing protein)
- mbl-1 (Muscleblind-like protein)
- rpb-7 (DNA-directed RNA polymerase II subunit RPB7)
- spe-5 (V-type proton ATPase subunit B 2)
- vit-6 (Vitellogenin-6)
- dpy-11 (Thioredoxin-related transmembrane protein 1)
- cacn-1 (Splicing factor Cactin)
- dpy-18 (Prolyl 4-hydroxylase subunit alpha-1)
- dbl-1 (Protein dbl-1)
- gar-3 (Muscarinic acetylcholine receptor gar-3)
- vha-12 (V-type proton ATPase subunit B 1)
- lon-8 (Protein lon-8)
- mab-3 (Protein male abnormal 3)
- lit-1 (Serine/threonine kinase NLK)
- unc-22 (Twitchin;non-specific serine/threonine protein kinase)
